Organism: Mus musculus
Source: Enrichr library MGI Mammalian Phenotype 2017
Set type: genes associated with a phenotype

Genes (26):
- Bmp5 (bone morphogenetic protein 5)
- Cdo1 (cysteine dioxygenase 1, cytosolic)
- Chd7 (chromodomain helicase DNA binding protein 7)
- Ddr1 (discoidin domain receptor family, member 1)
- Dlx5 (distal-less homeobox 5)
- Edaradd (EDAR associated via death domain)
- Egfr (epidermal growth factor receptor)
- Eif3c (eukaryotic translation initiation factor 3, subunit C)
- Eya1 (EYA transcriptional coactivator and phosphatase 1)
- Fgfr1 (fibroblast growth factor receptor 1)
- Gnas (GNAS complex locus)
- Hoxa1 (homeobox A1)
- Hoxa2 (homeobox A2)
- Jak1 (Janus kinase 1)
- Kif1b (kinesin family member 1B)
- Lamc2 (laminin, gamma 2)
- Tbx1 (T-box 1)
- Lrp6 (low density lipoprotein receptor-related protein 6)
- Pax8 (paired box 8)
- Pbx1 (pre B cell leukemia homeobox 1)
- Pgap1 (post-GPI attachment to proteins 1)
- Plau (plasminogen activator, urokinase)
- Prkra (protein kinase, interferon inducible double stranded RNA dependent activator)
- Sptbn1 (spectrin beta, non-erythrocytic 1)
- Tcof1 (treacle ribosome biogenesis factor 1)
- Vps25 (vacuolar protein sorting 25)

Set: MP:0002177 abnormal outer ear morphology
